# Sarcoma, Epithelioid

Organism: Homo sapiens
Source: DisGeNET, curated associations
Class: Neoplastic Process

Associated genes (14):
- TP53 (tumor protein p53): score 0.52; CTD; 1 papers
- CSF2 (colony stimulating factor 2): score 0.30; CTD; 1 papers
- GSTP1 (glutathione S-transferase pi 1): score 0.30; CTD; 1 papers
- IFNG (interferon gamma): score 0.30; CTD; 1 papers
- MCL1 (MCL1 apoptosis regulator, BCL2 family member): score 0.30; CTD; 1 papers
- NF1 (neurofibromin 1): score 0.30; CTD; 1 papers
- PAX3 (paired box 3): score 0.30; CTD; 1 papers
- PIK3CA (phosphatidylinositol-4,5-bisphosphate 3-kinase catalytic subunit alpha): score 0.30; CTD; 1 papers
- SMARCA4 (SWI/SNF related BAF chromatin remodeling complex subunit ATPase 4): score 0.30; CTD; 1 papers
- SOX2 (SRY-box transcription factor 2): score 0.30; CTD; 1 papers
- TNF (tumor necrosis factor): score 0.30; CTD; 4 papers
- PRAME (PRAME nuclear receptor transcriptional regulator): score 0.30; CTD; 1 papers
- MAML3 (mastermind like transcriptional coactivator 3): score 0.30; CTD; 1 papers
- ZNF667-AS1 (ZNF667 antisense RNA 1): score 0.30; CTD; 1 papers

UMLS: C0205944
